HP_ASTHENIA
Homo sapiens, MSigDB 2026.2.Hs, Human Phenotype Ontology

Asthenia. A state characterized by a feeling of weakness and loss of strength leading to a generalized weakness of the body. []

Exact source: HP:0025406

Members (29):
- AIP (AHR interacting HSP90 co-chaperone)
- ALAS2 (5'-aminolevulinate synthase 2)
- ARHGAP19 (Rho GTPase activating protein 19)
- CBLIF (cobalamin binding intrinsic factor)
- CRELD1 (CRELD disulfide isomerase 1)
- DARS2 (aspartyl-tRNA synthetase 2, mitochondrial)
- DGUOK (deoxyguanosine kinase)
- EMD (emerin)
- FDXR (ferredoxin reductase)
- GPR101 (G protein-coupled receptor 101)
- GYS1 (glycogen synthase 1)
- HNRNPA2B1 (heterogeneous nuclear ribonucleoprotein A2/B1)
- HSPB8 (heat shock protein family B (small) member 8)
- KIF1A (kinesin family member 1A)
- LBR (lamin B receptor)
- MAN2B1 (mannosidase alpha class 2B member 1)
- MDGA2 (MAM domain containing glycosylphosphatidylinositol anchor 2)
- MEFV (MEFV innate immunity regulator, pyrin)
- MSL2 (MSL complex subunit 2)
- MTHFD1 (methylenetetrahydrofolate dehydrogenase, cyclohydrolase and formyltetrahydrofolate synthetase 1)
- NSDHL (NAD(P) dependent 3-beta-hydroxysteroid dehydrogenase NSDHL)
- PIGA (phosphatidylinositol glycan anchor biosynthesis class A)
- PLEKHM1 (pleckstrin homology and RUN domain containing M1)
- PRORP (protein only RNase P catalytic subunit)
- PTCRA (pre T cell antigen receptor alpha)
- SERPINA6 (serpin family A member 6)
- SPTAN1 (spectrin alpha, non-erythrocytic 1)
- TFR2 (transferrin receptor 2)
- TUBA4A (tubulin alpha 4a)
